Gene set: GOBP_TISSUE_HOMEOSTASIS
Species: Homo sapiens
Database: MSigDB 2026.2.Hs, GO biological process
Description: tissue homeostasis
Exact source: GO:0001894

Members (200):
ABCC6, ABCC8, ACP5, ACTB, ACTG1, ADAM8, ADCY6, ADGRV1, ALDH1A1, ALPL, ANGPT1, ANK3, ANKH, APBB2, ARAP1, ARMS2, ASCL3, ATP1B2, BAP1, BARD1, BBS1, BBS10, BBS12, BBS2, BBS4,
BGLAP, BSG, CALCA, CARTPT, CCDC66, CD34, CD38, CDH23, CDH3, CDH5, CDHR1, CHMP4B, CIB2, CLDN1, CLDN12, CLDN3, CLDN5, CLRN1, CNGB1, COL3A1, COMP, CRACD, CRB2, CSF1R, CSK,
CUBN, CXADR, DCSTAMP, DEF8, DLK1, DMD, DRAM2, DUSP18, ESAM, ESRRB, F11R, F2R, FOXC1, FRAS1, FREM1, FREM2, FREM3, GCNT2, GJA1, GJB6, GNAQ, GNAS, GPR137, GPR137B, GPR55,
HSPB1, HTR4, IL10RA, IL17A, IL6, IL7, ILDR1, INAVA, INPP5D, IQCB1, ITGB1, ITGB3, JAM2, JAM3, KISS1, KISS1R, LACRT, LAMA2, LAMC1, LCA5, LSR, MAK, MC4R, MFSD2A, MIP,
MIR204, MKKS, MUC13, MUC2, MUC4, MUC6, NEUROD1, NF1, NFKBIZ, NOD2, NOS3, NOTCH1, NPHP3, NR1I2, NXNL1, NXNL2, OCLN, P2RX4, P2RX7, PBLD, PCDH15, PDK4, PECAM1, PERP, PIWIL4,
PKP3, PLEKHM1, POC1B, PRDX5, PRICKLE1, PRKACA, PRKCA, PROM1, PRRC1, PTH, PTH1R, PTK2B, RAB28, RAB3D, RAC2, RBP4, RDH12, RP1, RP1L1, RPE65, RUFY4, S1PR1, SCRIB, SCX, SERPINA3,
SH3GL2, SIGLEC15, SLC12A2, SLC1A1, SLC22A5, SLC28A2, SLC2A1, SLC39A8, SLC4A2, SOD1, SOX9, SPATA7, SPP1, SRC, STK39, STRAP, SYK, TFF1, TFF2, TFF3, TJP1, TJP2, TJP3, TLR4, TLR9,
TMEM119, TMEM216, TMEM64, TNFAIP3, TNFRSF11A, TNFSF11, TPP1, TRAF6, TUBA1A, TULP1, UBASH3B, USH1C, USH1G, USH2A, USP45, VCL, VEGFA, VPS13B, VSIG1, WHRN, WNK3, WWTR1, XIAP, YAP1, ZNF675
